# MP_ABNORMAL_HAIR_FOLLICLE_PHYSIOLOGY

Organism: Mus musculus
Source: MSigDB 2026.2.Mm, Mammalian Phenotype Ontology

any functional anomaly of the invagination of the epidermis from which the hair shaft develops

Members (9):
Zdhhc21, Zmpste24, Ctnnb1, Pkp3, Vdr, Fgf10, Sgk3, Acer1, Krt17

Exact source: MP:0011194
